microRNA set: cellular response to triglyceride (GO:0071401)
Species: Rattus norvegicus
Database: miEAA, GO Annotations indirect mature

microRNAs (5):
- rno-miR-181a-5p
- rno-miR-30a-5p
- rno-miR-30b-5p
- rno-miR-30c-5p
- rno-miR-34a-5p
